Organism: Mus musculus
Source: CellMarker 2.0
Tissue: Blood
Condition: normal

Marker genes (1):
- I-J: experiment (PMID 31681288)

Cell type: CD8+T suppressor cell, Blood
Papers: Alloactivation of Na ve CD4+CD8 CD25+T Regulatory Cells: Expression of CD8α Identifies Potent Suppressor Cells That Can Promote Transplant Tolerance Induction. Frontiers in immunology 2019 (PMID 31681288)
